Organism: Homo sapiens
Source: miEAA, GO Annotations mature

microRNAs (1):
- hsa-miR-27b-5p

microRNA set: positive regulation of cysteine-type endopeptidase activity involved in apoptotic process (GO:0043280)
